# hsa-miR-4779

Organism: Homo sapiens
Source: Harmonizome dataset TargetScan Predicted Nonconserved microRNA Targets
Set type: microRNA
Association: target gene-microRNA associations predicted using nonconserved miRNA seed sequences
Measurement: association by computational motif search

Genes (737):
CIAO3, MOBP, TMEM214, MXRA7, ECM1, ADPRM, EXPH5, TM4SF20, GPD1L, TRIM6-TRIM34, CD160, ANGPTL2, SLCO1A2, RIBC1, EIF4G2, ESCO1, IL17RA, MFAP5, NPRL2, CCDC141, RUSC1, SKP1, ARL6IP5, NCOA7, FCGRT,
MTSS1, HLA-DPB1, NLGN4Y, CCDC30, PCYOX1, GNRHR, SCRN3, ENOSF1, ALPK3, GSDMA, KIRREL3, PTPRR, KRTAP5-7, NR4A2, LRP10, TRIM34, EFEMP1, R3HDML, RDH10, LCTL, IL33R, PGC, PDE12, CCL8, TINF2,
MRPS14, VPS4A, UBAP1, NRP2, CARNS1, COL16A1, TPPP, POM121, ZNF208, TIRAP, POM121C, DMBX1, C11orf58, KDM2A, AARS1, AP5S1, SULF1, EP400, SH3PXD2B, SLC5A8, PIK3IP1, MRPL49, UBQLN2, BTRC, VAV3,
RPH3A, RBM44, SMAD5, COL12A1, PLEK2, EIF4E1B, IRX6, FAF2, HOXC10, SCAMP1, SUMO3, PSMB9, CEACAM6, RAPH1, SH2D2A, AHNAK2, SLX1B, SLX1A, GLUL, SLC5A3, FLT1, ZNF189, RET, CPEB1, NT5M,
BLOC1S1, STK24, FAT4, YIPF2, CSN2, ZNF784, PRKCSH, ADCYAP1R1, LTBR, ZDHHC17, TNR, HNF4A, DELE1, CAMKMT, AUTS2, NLRX1, PLPP5, PIGS, RAMP2, KIR2DS5, OCRL, HORMAD2, CRK, NGFR, CLPTM1,
CACNB1, IL10RA, MARCHF8, TMEM177, CCBE1, SLC30A3, FOXL2NB, HYCC1, PYGM, BORA, RETREG1, QRICH1, PGGHG, SLC39A2, C1QTNF12, S100A3, SMC1A, TRIM40, PEX13, SNCG, FKBP1B, ZBTB7B, LRP6, FRYL, ZMYM3,
AGK, MUC17, FOXRED2, CDH26, RFFL, ASB5, SERPINB8, WIPF1, HIVEP1, ABI2, GPR88, FOXF1, KCNC3, TRAK1, RNF26, KIR2DL3, COP1, KDM8, ZFHX2, STMN1, TMEM95, GREB1, NAA50, KCNE4, LRIT2,
CTXN2, CASR, NDUFAF5, STAT6, POLR2F, SLC35F6, EDDM3A, NFKBIA, GSTM5, NTSR2, BATF2, PDZD9, FOXO1, FAM120C, SLC7A5, AZGP1, CNOT6, VRK3, GPATCH8, HOXA2, PITPNB, TVP23C, PCDH17, DTNBP1, STAT5A,
RPGRIP1L, ANKRD33B, CD274, TMEM139, LDB3, MAMDC2, EMID1, DUSP3, MAMSTR, TMOD1, HELLS, CDA, COL1A1, RFC1, SCN4A, ZFYVE19, KRTAP4-7, MROH9, AP2A1, ENSA, EFR3B, RAB37, POU2F1, LYVE1, ABHD18,
SLC18A1, PSMB2, LZTS3, CDC42, FAM13B, MOXD1, KCNJ13, TCEAL4, TTLL4, CLVS1, CFHR5, CASKIN2, GNB1, CTDP1, CASP14, NDUFAF4, ZMYM1, PIK3R2, ZNF792, GDAP1L1, ATOH8, CNOT7, ZBTB7A, KCTD2, CHSY1,
PDCD10, PPP1R18, MED29, SALL2, CHRNA6, PROSER2, S100PBP, RAD51D, ZC3H6, ZNF660, SELENOM, KDELR2, COIL, ZCCHC14, HOXC6, IL21R, PTP4A2, SMYD5, PTPRF, YWHAB, NCOR1, AMZ1, ELAPOR1, PRKAG3, ENDOD1,
SOX21, DCTN5, ARK2N, MPIG6B, APOOL, ERGIC1, CLIC6, SMURF1, DNAJC5B, RXRA, CDH13, APBB2, DCLRE1C, SEC61A1, BMERB1, GIT1, RNF157, TBXT, CCDC34, OTUD7B, TNFSF13B, CLTB, MPO, RBP2, FRMD7,
TP63, RPL10, NREP, EHBP1, TICAM2, VSNL1, SQSTM1, EEPD1, PUM1, LRRC59, POU3F4, HEBP2, NOL4, SLITRK1, UBXN4, MDGA1, NEMP2, CYTIP, CSTF2T, PDX1, JUNB, CLEC5A, ADGRB1, HAP1, SGTB,
TMED7-TICAM2, GLRA3, SDC3, SPATA31D4, FRAS1, SPATA31D3, THRAP3, TFPI, HIC1, LIMD1, NFATC3, PDLIM2, SLC44A2, CDSN, FGD6, NRN1, LZTS1, NR3C1, SLC15A2, IRS2, ANKS6, ADAMTS15, CENPN, LRRC27, PPP5C,
APLNR, FBXL3, TMEM215, NELFA, PPP1R27, PRIMA1, THNSL1, GNA15, LGALS16, ANTXR1, SLC66A1, KIF1B, NCOA4, ST7, CADPS2, CDC42SE1, TMEM169, EXOSC1, DCAF12L2, CBX5, TBC1D10B, FOXD4L4, ZIC5, ANXA9, STAG3L1,
WWTR1, CHN2, EGFL6, ZBTB49, RASGEF1B, SPRYD4, FOXD4L5, PCGF2, NPNT, GSK3A, OSBP2, ZC3H12B, ITPKB, HOXA1, ALKBH5, SNAP23, CDIP1, NRBP1, ARMS2, PABIR3, LGALS14, ESRRA, CIMAP3, EXOSC4, DMKN,
CCT7, LCOR, FOXD4L6, CD101, KIF5A, SPN, B3GAT1, H1-0, CCDC159, SRP54, IFIT1B, MKRN3, UCP2, CREB1, PLAC8L1, PHOX2B, ARL2BP, TMTC1, FOXD4L1, CCDC6, FOXD4L3, SRGAP1, AVPR2, ODF2, FAM124B,
ADD1, ADA, CD3E, PXT1, ERVMER34-1, SLC4A2, EPHA7, CXCR1, PLEKHG3, DNAJC14, WEE1, F12, ECE2, CYP3A5, SLITRK2, SUPT3H, PVR, SLC25A13, GRB2, DSCAML1, GOLT1B, ZHX1-C8orf76, PDZD7, FAM234B, PAICS,
CDC50B, C5AR1, ADAMTS2, ZNF337, BRWD3, DMD, SPSB1, ALPG, RBPMS, AIF1, POLR1H, PLXNA2, TPM2, ZPR1, KCTD16, GLIS2, ZNF384, LARP4B, HCP5, NTAN1, SMAD4, NOTCH1, CD300LD-AS1, ZNF609, FMO4,
STAT1, C1QL2, HIGD2A, PDE4A, PECAM1, SSTR1, BCL2L15, ATOH7, NUTF2, ELP1, HOXB9, MSL1, TRMT10B, GPX1, SEC14L6, ZNFX1, TMEM127, SHE, CACNG3, PRR23C, EPAS1, IARS2, PINK1, GRINA, INHA,
BOD1L1, ENTPD6, COXFA4L2, HTRA3, PHACTR1, PAPPA2, DGLUCY, E2F1, ITSN1, NTRK2, LTBP2, WLS, FBXO46, PROK2, SLC24A3, BAZ2A, EEIG1, SLC7A8, NAAA, DCUN1D3, LRCH1, MYT1, PHF24, SPTLC3, REEP1,
DLX2, GIMAP1, ADCY6, POLR3GL, TVP23A, VPS11, TRIM47, OLA1, KCNK15, HIP1, STRIP1, ATXN7, SSX5, SSX7, SARS2, ERAP1, DENND2B, COPA, TIMM13, CC2D1B, NOTCH3, RBM20, TMEM238, UNC5B, DIAPH1,
ZNF460, MEX3A, HLA-DMB, FECH, IGF1, SH3BGRL, ARHGAP44, LSM14A, PHF1, CDCA7, CAPN15, KICS2, LRFN1, SLC16A12, FAM120AOS, GABRG2, LRSAM1, SNAI1, MSI1, GNAQ, ZFYVE28, KIF11, MSL2, CIAO1, PDE7B,
VPS26B, MGAT3, HP1BP3, PML, GEMIN7, IRAK1, MRFAP1L1, AK3, CHD3, CPLX3, BRD4, DNM1, MEAK7, NR4A1, BORCS8, TGOLN2, IQSEC1, BTF3L4, CD2, KDELR3, PRELID2, LOXL3, GJB7, ANO7, CLIC5,
KCNJ14, CYGB, ANKRD45, RHOC, PRRC1, MATR3, LRRC20, TMEM86A, TCN2, SGTA, SSX4, ANO1, C14orf119, UBR4, GMFB, ATF5, IL18BP, RD3, RNF182, THRSP, CANX, KRT38, TMEM64, SSX4B, HSPG2,
TXLNA, USH1G, TNF, ARL10, EDA2R, PRKACB, ARHGAP5, PIANP, ATP6AP1, CRACD, PDE6D, C20orf96, SYT15, CEP63, SACK1A, NPTXR, ZNF324, CNST, CPSF7, METTL8, CBX8, IL17REL, BST1, IL24, TXN2,
ABCC4, PARVA, AMOTL2, KCNQ3, C18orf63, PIMREG, AMPD3, IGFL1, ZNF16, TEDDM1, INKA2, BTBD18, PSEN1, ARFGAP3, IDH3G, SIT1, ATP6V0C, GRAPL, HAS1, THAP3, NAPA, SIRPB1, CD46, PAQR8, SMUG1,
PRRT1, DENND1B, FAM219A, GLRX, CLSTN3, NRBP2, SPRR4, LY6S-AS1, PIF1, SNX27, FAM43B, MANBAL, HAPLN4, FAM131A, SMAP2, IPO8, DDX54, HPSE, SPRED1, NOL6, MOSPD2, SH3GL2, HSPA5, MBL2, CHMP3,
EPHB2, AKR1E2, CEP41, EFNB1, CDCA5, MADCAM1, ZBTB40, PCDH10, PLA2G4F, RNF103-CHMP3, SH3BGRL3, GPR179, AGPAT5, SH2D1B, XRRA1, PGM1, DLX4, SSX3, SPRYD7, SLC46A3, ABHD15, TAOK3, SLC2A11, KIAA1549, YAF2,
CALHM1, MICU1, BBS10, TC2N, VDAC3, HNMT, TTC4, LYNX1, PEG10, AMMECR1, ZNF618, SEZ6

Link: http://www.targetscan.org/cgi-bin/targetscan/vert_70/targetscan.cgi?mirg=hsa-miR-4779
